Organism: Rattus norvegicus
Source: miEAA, GO Annotations indirect mature

microRNAs (1):
rno-miR-107-3p

microRNA set: positive regulation of protein sumoylation (GO:0033235)
